Gene list: positive regulation of mitochondrial fission
Species: Homo sapiens
Database: Harmonizome dataset GO Biological Process Annotations 2015
Description: Any process that increases the rate, frequency or extent of mitochondrial fission. Mitochondrial fission is the division of a mitochondrion within a cell to form two or more separate mitochondrial compartments. (Gene Ontology, GO_0090141)
Link: http://amigo.geneontology.org/amigo/term/GO:0090141
Set type: biological process

Genes (10):
MUL1, MFF, PRKN, PINK1, MIEF2, FIS1, BNIP3, DNM1L, MARCHF5, MIEF1
